L-methionine biosynthetic process
Macaca mulatta, Gene Ontology annotations

The chemical reactions and pathways resulting in the formation of L-methionine, the L-enantiomer of (2S)-2-amino-4-(methylsulfanyl)butanoic acid.

Identifier: GO:0071265
Synonyms: L-methionine anabolism; L-methionine biosynthesis; L-methionine formation; L-methionine synthesis
Parent terms: is a sulfur amino acid biosynthetic process; is a L-methionine metabolic process; is a aspartate family amino acid biosynthetic process
Child terms with annotated genes: L-methionine salvage (3)
Aspect: biological process
Evidence codes: IBA biological aspect of ancestor; IEA electronic annotation

Genes annotated directly (3):
- MTHFR (methylenetetrahydrofolate reductase): involved in, IEA; IBA
- MTRR (5-methyltetrahydrofolate-homocysteine methyltransferase reductase): involved in, IEA; IBA
- MTR (5-methyltetrahydrofolate-homocysteine methyltransferase): involved in, IBA; IEA

Further genes annotated to more specific terms (2):
NIT2, BHMT2
